Relations of Homo sapiens MINK1 in MSigDB transcription factor motif sets, through Pathway Commons

MINK1 has its expression controlled by AHR; CDC5L; E4F1; ESR1; GATA1; HNF1A; JUN; MYC; MYCN; MYOD1; NFE2L1; NFE2L2; NRF1; PAX3; PRRX2; RFX1; SP1; TCF3; TEF; TFCP2; TLX2; ZEB1; ZHX2.